# TNNI2+ skeletal muscle cell, urethra female

Organism: Homo sapiens
Source: Human Reference Atlas ASCT+B tables
Organ: urethra female
References: DOI: 10.1002/path.5751

Gene markers (3):
- ACTA2 (actin alpha 2, smooth muscle)
- MYH2 (myosin heavy chain 2)
- TNNI2 (troponin I2, fast skeletal type)

Located in: female external urethral sphincter
